# decreased paired-pulse inhibition

Organism: Rattus norvegicus
Source: Rat Genome Database, Mammalian Phenotype annotations

reduction in the suppressive response of central synapses when activated twice in rapid succession

Genes whose perturbation gives this phenotype (1):
- Elovl4 (ELOVL fatty acid elongase 4): PMID:32780351

Identifier: MP:0014256
Synonyms: decreased paired pulse depression; decreased PPD; reduced PPI
Parent terms: is a abnormal paired-pulse inhibition
